# abnormal articular cartilage morphology

Organism: Mus musculus
Source: Mouse Genome Informatics, Mammalian Phenotype annotations of single-gene genotypes

any structural anomaly of the thin layer of smooth hyaline cartilage located on the joint surfaces of a bone

Genes whose perturbation gives this phenotype (14):
- Arsb (arylsulfatase B): Arsb<tm1Cptr>/Arsb<tm1Cptr> PMID:8710849
- Col11a2 (collagen, type XI, alpha 2): Col11a2<tm1Mne>/Col11a2<tm1Mne> PMID:11668593
- Col2a1 (collagen, type II, alpha 1): Col2a1<tm1Prc>/Col2a1<tm1Prc> PMID:11680679
- Col9a1 (collagen, type IX, alpha 1): Col9a1<tm1Jae>/Col9a1<tm1Jae> PMID:8197187
- Edil3 (EGF-like repeats and discoidin I-like domains 3): Edil3<Tg(lacZ)1Tq>/Edil3<Tg(lacZ)1Tq> PMID:27505251
- Fmod (fibromodulin): Fmod<tm1Aol>/Fmod<tm1Aol> PMID:12089156
- Gdf5 (growth differentiation factor 5): Gdf5<Rgsc451>/Gdf5<Rgsc451> PMID:17656374
- Gdf6 (growth differentiation factor 6): Gdf6<tm1Kng>/Gdf6<tm1Kng> PMID:12606286
- Gusb (glucuronidase, beta): Gusb<tm1Sly>/Gusb<tm1Sly> PMID:12403825; Gusb<tm2Sly>/Gusb<tm2Sly> PMID:12403825; Gusb<tm3Sly>/Gusb<tm3Sly> PMID:12403825
- Hgd (homogentisate 1, 2-dioxygenase): Hgd<tm1a(KOMP)Wtsi>/Hgd<tm1a(KOMP)Wtsi> PMID:31600782
- Mbtps2 (membrane-bound transcription factor peptidase, site 2): Mbtps2<em1Sapo>/Mbtps2<+> PMID:37797712; Mbtps2<em2Sapo>/Mbtps2<+> PMID:37797712
- Mmp2 (matrix metallopeptidase 2): Mmp2<tm1Ito>/Mmp2<tm1Ito> PMID:17400654
- Prg4 (proteoglycan 4 (megakaryocyte stimulating factor, articular superficial zone protein)): Prg4<tm1Mawa>/Prg4<tm1Mawa> PMID:15719068
- Smad3 (SMAD family member 3): Smad3<tm1Cxd>/Smad3<tm1Cxd> PMID:11285272

Identifier: MP:0006433
Parent terms: is a abnormal hyaline cartilage morphology; is a abnormal synovial joint morphology
